phosphatidylinositol 3-kinase regulator activity (GO:0035014)
Mus musculus, miEAA, GO Annotations indirect mature

microRNAs (11):
mmu-miR-10a-5p, mmu-miR-10b-5p, mmu-miR-145a-5p, mmu-miR-1a-3p, mmu-miR-466d-5p, mmu-miR-466i-5p, mmu-miR-466k, mmu-miR-466l-5p, mmu-miR-653-5p, mmu-miR-7a-5p, mmu-miR-7b-5p
